microRNA set: SYVN1
Species: Homo sapiens
Database: miEAA, NPInter mature

microRNAs (70):
hsa-miR-1225-3p hsa-miR-1249-3p hsa-miR-125a-3p hsa-miR-125b-1-3p hsa-miR-125b-5p hsa-miR-1289 hsa-miR-1292-5p hsa-miR-142-3p hsa-miR-145-3p hsa-miR-147a hsa-miR-15a-3p hsa-miR-15b-3p hsa-miR-16-1-3p hsa-miR-188-3p hsa-miR-18a-3p hsa-miR-18b-5p hsa-miR-200b-3p hsa-miR-200c-3p hsa-miR-204-3p hsa-miR-208a-3p hsa-miR-208b-3p hsa-miR-211-3p hsa-miR-216a-3p hsa-miR-27b-3p hsa-miR-2861
hsa-miR-296-3p hsa-miR-300 hsa-miR-3125 hsa-miR-3132 hsa-miR-3158-3p hsa-miR-3184-5p hsa-miR-3194-5p hsa-miR-3198 hsa-miR-331-3p hsa-miR-342-3p hsa-miR-381-3p hsa-miR-382-5p hsa-miR-423-3p hsa-miR-424-3p hsa-miR-4278 hsa-miR-429 hsa-miR-4300 hsa-miR-4302 hsa-miR-4309 hsa-miR-4313 hsa-miR-4319 hsa-miR-452-3p hsa-miR-4676-3p hsa-miR-4735-5p hsa-miR-493-5p
hsa-miR-509-3-5p hsa-miR-509-3p hsa-miR-516b-3p hsa-miR-518c-3p hsa-miR-5195-3p hsa-miR-532-3p hsa-miR-541-3p hsa-miR-555 hsa-miR-5590-3p hsa-miR-574-3p hsa-miR-608 hsa-miR-610 hsa-miR-615-3p hsa-miR-654-3p hsa-miR-665 hsa-miR-670-3p hsa-miR-6866-3p hsa-miR-892c-3p hsa-miR-920 hsa-miR-936
